# inositol monophosphate phosphatase activity

Organism: Arabidopsis thaliana
Source: Gene Ontology annotations
Aspect: molecular function
Evidence codes: IEA electronic annotation; IGI genetic interaction

Catalysis of the reaction: myo-inositol phosphate + H2O = myo-inositol + phosphate.

Genes annotated directly (3):
- VTC4 (Inositol monophosphatase family protein): enables, IEA
- IMPL2 (inositol monophosphatase family protein): enables, IGI PMID:19339506; IEA
- IMPL1 (myo-inositol monophosphatase like 1): enables, IEA

Identifier: GO:0052834
Parent terms: is a inositol phosphate phosphatase activity
Child terms with annotated genes: inositol monophosphate 1-phosphatase activity (3)
